# congenital ptosis

Organism: Rattus norvegicus
Source: Rat Genome Database disease ontology annotations
Evidence codes: ISO sequence orthology

A ptosis characterized by superior eyelid drop present at birth.

Genes annotated directly (8):
- Cdh23 (cadherin-related 23): ISO from ClinVar PMID:18429043
- Chd8 (chromodomain helicase DNA binding protein 8): ISO from ClinVar PMID:25741868
- Kmt2a (lysine methyltransferase 2A): ISO from ClinVar
- Myh10 (myosin heavy chain 10): ISO from ClinVar
- Pdcd10 (programmed cell death 10): ISO from ClinVar PMID:15543491
- Rab3gap1 (RAB3 GTPase activating protein catalytic subunit 1): ISO from ClinVar
- Rtn2 (reticulon 2): ISO from ClinVar PMID:25741868
- Setd5 (SET domain containing 5): ISO from ClinVar PMID:25741868

Further genes annotated to more specific terms (1):
- Zfhx4 (zinc finger homeobox 4)

Identifier: DOID:0060261
Synonyms: hereditary congenital ptosis
Parent terms: is a ptosis; is a physical disorder
Child terms with annotated genes: hereditary congenital ptosis 1 (1)
